# cellular response to hydrogen peroxide

Organism: Homo sapiens
Source: Harmonizome dataset GO Biological Process Annotations 2025
Set type: biological process
Association: gene-biological process associations from curated gene annotations
Measurement: association by literature curation

Any process that results in a change in state or activity of a cell (in terms of movement, secretion, enzyme production, gene expression, etc.) as a result of a hydrogen peroxide (H2O2) stimulus. (Gene Ontology, GO_0070301)

Genes (36):
- SIRT1 (sirtuin 1)
- TNFAIP3 (TNF alpha induced protein 3)
- FXN (frataxin)
- RELA (RELA proto-oncogene, NF-kB subunit)
- MINDY4 (MINDY lysine 48 deubiquitinase 4)
- PRPF38B (pre-mRNA processing factor 38B)
- TXN2 (thioredoxin 2)
- PARK7 (Parkinsonism associated deglycase)
- PPIF (peptidylprolyl isomerase F)
- ECT2 (epithelial cell transforming 2)
- OSER1 (oxidative stress responsive serine rich 1)
- RPS3 (ribosomal protein S3)
- RIPK1 (receptor interacting serine/threonine kinase 1)
- MAPK13 (mitogen-activated protein kinase 13)
- ABL1 (ABL proto-oncogene 1, non-receptor tyrosine kinase)
- CYP1B1 (cytochrome P450 family 1 subfamily B member 1)
- HDAC6 (histone deacetylase 6)
- SETX (senataxin)
- TRPA1 (transient receptor potential cation channel subfamily A member 1)
- IL6 (interleukin 6)
- FYN (FYN proto-oncogene, Src family tyrosine kinase)
- RHOB (ras homolog family member B)
- FABP1 (fatty acid binding protein 1)
- RIPK3 (receptor interacting serine/threonine kinase 3)
- MAP3K5 (mitogen-activated protein kinase kinase kinase 5)
- TRPM2 (transient receptor potential cation channel subfamily M member 2)
- EDN1 (endothelin 1)
- MAPK7 (mitogen-activated protein kinase 7)
- PRKCD (protein kinase C delta)
- ZNF580 (zinc finger protein 580)
- SIRPA (signal regulatory protein alpha)
- PPEF2 (protein phosphatase with EF-hand domain 2)
- GLYAT (glycine-N-acyltransferase)
- PLEKHA1 (pleckstrin homology domain containing A1)
- ANKZF1 (ankyrin repeat and zinc finger peptidyl tRNA hydrolase 1)
- NFE2L2 (NFE2 like bZIP transcription factor 2)

Link: http://amigo.geneontology.org/amigo/term/GO:0070301
